Organism: Homo sapiens
Source: Gene Ontology annotations
Aspect: molecular function
Evidence codes: IBA biological aspect of ancestor; IDA direct assay; IEA electronic annotation; IMP mutant phenotype; IPI physical interaction; ISS sequence or structural similarity; NAS non-traceable author statement; TAS traceable author statement

Genes annotated directly (42):
- AARS1 (alanyl-tRNA synthetase 1): enables, TAS PMID:7654687; IEA
- ADAT3: enables, ISS
- AIMP1: enables, IDA PMID:11306575; IEA
- ALKBH1 (alkB homolog 1, histone H2A dioxygenase): enables, IDA PMID:27497299
- ALKBH8: enables, IDA PMID:22065580; IBA
- CARS1 (cysteinyl-tRNA synthetase 1): enables, IDA PMID:11347887; IMP PMID:17303165; NAS PMID:7987009
- CTU1 (cytosolic thiouridylase subunit 1): enables, IEA; IBA
- DALRD3 (DALR anticodon binding domain containing 3): enables, IDA PMID:32427860; IMP PMID:39482881; IBA
- DARS2 (aspartyl-tRNA synthetase 2, mitochondrial): enables, TAS PMID:15779907
- EEF1A1 (eukaryotic translation elongation factor 1 alpha 1): enables, IDA PMID:12426392
- EIF2A (eukaryotic translation initiation factor 2A): enables, IMP PMID:12133843
- EIF2AK4 (eukaryotic translation initiation factor 2 alpha kinase 4): enables, ISS
- EIF2S3 (eukaryotic translation initiation factor 2 subunit gamma): contributes to, IBA | enables, IEA
- EIF2S3B (eukaryotic translation initiation factor 2 subunit gamma B): contributes to, IBA | enables, IEA
- EIF5B (eukaryotic translation initiation factor 5B): enables, IDA PMID:35732735
- ELP5 (elongator acetyltransferase complex subunit 5): contributes to, IBA
- FARS2 (phenylalanyl-tRNA synthetase 2, mitochondrial): enables, IDA PMID:10329163; IEA
- GTPBP1 (GTP binding protein 1): enables, IDA PMID:30108131
- GTSF1 (gametocyte specific factor 1): enables, IDA PMID:33789107
- HSD17B10 (hydroxysteroid 17-beta dehydrogenase 10): enables, IDA PMID:29040705
- IFIT5 (interferon induced protein with tetratricopeptide repeats 5): enables, IDA PMID:23317505
- IGHMBP2 (immunoglobulin mu DNA binding protein 2): enables, IDA PMID:19299493
- KARS1 (lysyl-tRNA synthetase 1): enables, NAS PMID:10952987; IBA; IEA
- MRPS27 (mitochondrial ribosomal protein S27): enables, IDA PMID:22841715
- MTRES1 (mitochondrial transcription rescue factor 1): enables, IDA PMID:33243891
- MTRFR (mitochondrial translation release factor in rescue): enables, IDA PMID:33243891
- NSUN6 (NOP2/Sun RNA methyltransferase 6): enables, IDA PMID:26160102; IDA PMID:28531330
- PTCD1 (pentatricopeptide repeat domain 1): enables, IDA PMID:19651879; IBA
- PUS1 (pseudouridine synthase 1): enables, IDA PMID:23707380
- RPUSD4 (RNA pseudouridine synthase D4): enables, IDA PMID:28082677
- SEPSECS: enables, TAS PMID:10801173; ISS; IBA; IEA
- SLFN11 (schlafen family member 11): enables, IDA PMID:23000900; IBA
- SSB (small RNA binding exonuclease protection factor La): enables, IMP PMID:10983981; TAS PMID:10983981
- TERT (telomerase reverse transcriptase): enables, IDA (occurs in mitochondrial matrix) PMID:21937513
- THG1L (tRNA-histidine guanylyltransferase 1 like): enables, TAS PMID:21059936
- TRMT10A: enables, IDA PMID:25053765; IBA
- TRMT10C: enables, IDA PMID:29040705; IBA
- TRNT1: enables, IDA PMID:11504732; IBA
- TYW5 (tRNA-yW synthesizing protein 5): enables, IDA PMID:20972222; IBA
- WDR6 (WD repeat domain 6): enables, IDA PMID:32558197
- XPOT: enables, IDA PMID:9660920; IEA; IBA
- YARS2 (tyrosyl-tRNA synthetase 2): enables, TAS PMID:15779907; IDA PMID:20598274

Genes annotated directly: enables, IBA (10):
ELP1 NEMF PSTK SARS1 SARS2 SLFN13 TRMT10B TRMT9B TRNAU1AP YRDC

Genes annotated directly: enables, IEA (11):
- IARS1 (isoleucyl-tRNA synthetase 1)
- YARS1 (tyrosyl-tRNA synthetase 1)
- FARSA (phenylalanyl-tRNA synthetase subunit alpha)
- DUS2 (dihydrouridine synthase 2)
- METTL1
- CTU2 (cytosolic thiouridylase subunit 2)
- IARS2 (isoleucyl-tRNA synthetase 2, mitochondrial)
- EARS2 (glutamyl-tRNA synthetase 2, mitochondrial)
- RARS1 (arginyl-tRNA synthetase 1)
- EEFSEC (eukaryotic elongation factor, selenocysteine-tRNA specific)
- XPO5 (exportin 5)

Complexes and other annotated entities (10):
- Nucleolar ribonuclease P complex: enables, IPI PMID:30454648
- Phenylalanyl-tRNA synthetase complex: enables, IDA PMID:20223217
- 28S mitochondrial small ribosomal subunit: enables, NAS PMID:27023846
- Mitochondrial tRNA:m(1)R9 methyltransferase complex: enables, IPI PMID:23042678
- Elongator holoenzyme complex: enables, NAS PMID:22854966
- Mitochondrial ribonuclease P complex: enables, IPI PMID:29880640
- tRNA-intron splicing endonuclease complex: enables, IDA PMID:34584079
- METTL1
- tRNA (adenine(58)-N(1))-methyltransferase complex: enables, IPI PMID:26470919
- 40S cytosolic small ribosomal subunit: enables, NAS PMID:5289006

GO term: tRNA binding
Binding to a transfer RNA.
Identifier: GO:0000049
Parent terms: is a RNA binding
Child terms with annotated genes: methionyl-initiator methionine tRNA binding (1)
